# Chronic pelvic pain syndrome

Organism: Homo sapiens
Source: DisGeNET, all sources
Class: Sign or Symptom

Score below 0.1, mostly text-mined (8):
IL17A HIF1A IL6 IL7 IL10 TNF VEGFA HDAC9

UMLS: C1536168
